Organism: Homo sapiens
Source: miEAA, GO Annotations indirect mature

microRNAs (340):
hsa-miR-6848-5p hsa-miR-6512-5p hsa-miR-3681-3p hsa-miR-329-3p hsa-miR-4634 hsa-miR-423-5p hsa-miR-4726-5p hsa-miR-6785-5p hsa-miR-3664-5p hsa-miR-1295b-3p hsa-miR-6842-3p hsa-miR-5582-5p hsa-miR-660-3p hsa-miR-4478 hsa-miR-5089-5p hsa-miR-3179 hsa-miR-615-3p hsa-miR-6858-3p hsa-miR-3123 hsa-miR-6127 hsa-miR-935 hsa-miR-500b-3p hsa-miR-1245a hsa-miR-548aj-3p hsa-miR-498-5p
hsa-miR-92b-3p hsa-miR-6830-3p hsa-miR-4510 hsa-miR-6077 hsa-miR-6731-5p hsa-miR-6795-5p hsa-miR-130b-5p hsa-miR-491-5p hsa-miR-16-5p hsa-miR-6851-5p hsa-miR-6780b-5p hsa-miR-421 hsa-miR-3175 hsa-miR-34a-5p hsa-miR-3125 hsa-miR-149-3p hsa-miR-5197-3p hsa-miR-4640-5p hsa-miR-4649-3p hsa-miR-215-5p hsa-miR-7157-5p hsa-miR-1253 hsa-miR-103a-3p hsa-miR-4271 hsa-miR-650
hsa-miR-548am-3p hsa-miR-1915-3p hsa-miR-5194 hsa-miR-6891-5p hsa-miR-7159-3p hsa-miR-592 hsa-miR-520g-3p hsa-miR-8085 hsa-miR-1304-3p hsa-miR-548ae-3p hsa-miR-3928-3p hsa-miR-505-3p hsa-miR-1292-5p hsa-miR-373-5p hsa-miR-99b-3p hsa-miR-1197 hsa-miR-4778-3p hsa-miR-6878-5p hsa-miR-1208 hsa-miR-30c-5p hsa-miR-4725-3p hsa-miR-6738-5p hsa-miR-6507-5p hsa-miR-3622a-5p hsa-miR-6890-3p
hsa-miR-4651 hsa-miR-3155b hsa-miR-1276 hsa-miR-4768-5p hsa-miR-218-5p hsa-miR-5003-3p hsa-miR-4310 hsa-miR-548z hsa-miR-6873-5p hsa-miR-548h-3p hsa-miR-27a-5p hsa-miR-6893-5p hsa-miR-6133 hsa-miR-4633-3p hsa-miR-27b-3p hsa-miR-485-5p hsa-miR-548aq-3p hsa-miR-375-3p hsa-miR-647 hsa-miR-608 hsa-miR-6770-5p hsa-miR-7854-3p hsa-miR-6734-3p hsa-miR-6720-5p hsa-miR-23a-5p
hsa-miR-4769-3p hsa-miR-4768-3p hsa-miR-192-5p hsa-miR-6780a-3p hsa-miR-1277-5p hsa-miR-6727-3p hsa-miR-31-5p hsa-miR-7159-5p hsa-miR-371a-5p hsa-miR-940 hsa-miR-4443 hsa-miR-4723-5p hsa-miR-4533 hsa-miR-8062 hsa-miR-4476 hsa-miR-1296-3p hsa-miR-5703 hsa-miR-185-5p hsa-miR-7856-5p hsa-miR-6888-3p hsa-miR-8485 hsa-miR-4464 hsa-miR-371b-5p hsa-miR-4278 hsa-miR-4724-3p
hsa-miR-4261 hsa-miR-4779 hsa-miR-544b hsa-miR-6808-5p hsa-miR-3184-5p hsa-miR-4755-5p hsa-miR-3065-5p hsa-miR-6782-5p hsa-miR-6130 hsa-miR-6810-3p hsa-miR-1321 hsa-miR-4717-3p hsa-miR-6738-3p hsa-miR-1200 hsa-miR-2909 hsa-miR-6846-5p hsa-miR-6859-5p hsa-miR-6806-3p hsa-miR-1-3p hsa-miR-485-3p hsa-miR-520h hsa-miR-1914-3p hsa-miR-1182 hsa-miR-3185 hsa-miR-335-5p
hsa-miR-7847-3p hsa-miR-5584-5p hsa-miR-216b-5p hsa-miR-362-3p hsa-miR-6752-3p hsa-miR-4311 hsa-miR-6801-3p hsa-miR-597-5p hsa-miR-548ah-5p hsa-miR-3667-3p hsa-miR-4708-3p hsa-miR-3973 hsa-miR-4645-3p hsa-miR-7702 hsa-miR-100-5p hsa-miR-6809-5p hsa-miR-221-3p hsa-miR-6876-5p hsa-miR-4423-3p hsa-miR-6764-5p hsa-miR-4748 hsa-miR-6817-5p hsa-miR-6760-5p hsa-miR-26b-3p hsa-miR-562
hsa-miR-6734-5p hsa-miR-196a-5p hsa-miR-6845-5p hsa-miR-6868-5p hsa-miR-4726-3p hsa-miR-4639-3p hsa-miR-4722-5p hsa-miR-155-5p hsa-miR-7160-5p hsa-miR-6833-3p hsa-miR-3916 hsa-miR-545-5p hsa-miR-548d-3p hsa-miR-4481 hsa-miR-5698 hsa-miR-335-3p hsa-miR-6840-3p hsa-miR-6769a-3p hsa-miR-1976 hsa-miR-4644 hsa-miR-6500-5p hsa-miR-548ac hsa-miR-4784 hsa-miR-331-5p hsa-miR-21-3p
hsa-miR-4252 hsa-miR-665 hsa-miR-122b-3p hsa-miR-7111-3p hsa-miR-4279 hsa-miR-224-5p hsa-miR-4745-5p hsa-miR-4306 hsa-miR-3612 hsa-miR-8073 hsa-miR-484 hsa-miR-6506-5p hsa-miR-6796-3p hsa-miR-497-3p hsa-miR-3929 hsa-miR-1293 hsa-miR-511-5p hsa-miR-1249-5p hsa-miR-1229-3p hsa-miR-6791-3p hsa-miR-6834-5p hsa-miR-6894-5p hsa-miR-7154-3p hsa-miR-373-3p hsa-miR-6762-5p
hsa-miR-6869-5p hsa-miR-3160-5p hsa-miR-3613-3p hsa-miR-4446-5p hsa-miR-6870-5p hsa-miR-6515-5p hsa-miR-3184-3p hsa-miR-6762-3p hsa-miR-3120-5p hsa-miR-27a-3p hsa-miR-329-5p hsa-miR-2110 hsa-miR-6760-3p hsa-miR-6797-5p hsa-miR-6881-3p hsa-miR-766-3p hsa-miR-221-5p hsa-miR-4496 hsa-miR-4728-5p hsa-miR-30a-5p hsa-miR-604 hsa-miR-3928-5p hsa-miR-7-5p hsa-miR-539-3p hsa-miR-4709-3p
hsa-miR-1264 hsa-miR-8079 hsa-miR-4739 hsa-miR-99a-3p hsa-miR-548p hsa-miR-3150b-3p hsa-miR-513c-5p hsa-miR-619-5p hsa-miR-6129 hsa-miR-6804-5p hsa-miR-6884-5p hsa-miR-4434 hsa-miR-4483 hsa-miR-17-5p hsa-miR-642a-5p hsa-miR-23b-5p hsa-miR-6789-5p hsa-miR-4678 hsa-miR-4724-5p hsa-miR-153-5p hsa-miR-4756-5p hsa-miR-7977 hsa-miR-33a-5p hsa-miR-6825-5p hsa-miR-6874-5p
hsa-miR-6747-3p hsa-miR-1827 hsa-miR-216a-3p hsa-miR-676-5p hsa-miR-128-3p hsa-miR-1252-3p hsa-miR-3925-5p hsa-miR-6887-5p hsa-miR-6883-5p hsa-miR-616-5p hsa-miR-6794-3p hsa-miR-6809-3p hsa-miR-4722-3p hsa-miR-514b-5p hsa-miR-99a-5p hsa-miR-3609 hsa-miR-7111-5p hsa-miR-766-5p hsa-miR-296-3p hsa-miR-877-3p hsa-miR-1226-5p hsa-miR-544a hsa-miR-6849-3p hsa-miR-7113-5p hsa-miR-6882-5p
hsa-miR-548x-3p hsa-let-7d-5p hsa-miR-135a-3p hsa-miR-3154 hsa-miR-548j-3p hsa-miR-3173-3p hsa-miR-7106-5p hsa-miR-3124-3p hsa-miR-4324 hsa-miR-210-5p hsa-miR-20a-3p hsa-miR-548ah-3p hsa-miR-3925-3p hsa-miR-6805-5p hsa-miR-26b-5p hsa-miR-4516 hsa-miR-3617-3p hsa-miR-548bb-3p hsa-miR-5006-3p hsa-miR-186-5p hsa-miR-765 hsa-miR-6858-5p hsa-miR-5093 hsa-miR-144-3p hsa-miR-6512-3p
hsa-miR-3155a hsa-miR-1252-5p hsa-miR-196a-3p hsa-miR-208a-3p hsa-miR-210-3p hsa-miR-4689 hsa-miR-4524b-3p hsa-miR-943 hsa-miR-4753-3p hsa-miR-372-5p hsa-miR-3689d hsa-miR-6829-3p hsa-miR-4727-5p hsa-miR-127-5p hsa-miR-6824-5p

microRNA set: 3'-5' exonuclease activity (GO:0008408)
